# PMC6964821-pbio.3000599.s007.xlsx-IR SASP-Unnamed 3 INSR

Organism: Homo sapiens
Source: Enrichr library Rummagene kinases
Set type: gene sets mined from supplementary tables of open-access papers
Resource: https://rummagene.com/

Genes (714):
TPT1P8 MED11 TIMP2 DDX39A COQ6 VWF P4HB A1BG ELAC2 MRPS5 FN1 AKR1A1 PHC2 PPIB PSMA7 PSMA6 CALM1 COL1A1 C5 AHSG YWHAE EEF1D COL4A1 TWSG1 MYH9
ALDH1B1 PCK2 SERPINF1 ALDOC C3 FAR2 RAD23B ANK1 PIGK CRYL1 CTSB TXLNA CLUH RRM2B S100A11 NR3C1 CFH CC2D1B UBA1 CAB39 PLBD2 PLS3 TGM2 PARK7 PCDH1
LASP1 NUTF2 SYNE2 SOD3 YWHAB FTCD DDAH1 RCN1 SOD1 NUP93 RBM15 TXNRD1 PROCR NUCLEOLIN NIFK EIF4A1 IGF2 PEBP1 MTMR12 CDK1 CD248 RBM7 SFPQ KRT6B THOC2
HSP90AB1 ARL2BP ARHGEF12 PPID ALB JPT1 IGFBP4 YWHAZ HNRNPA1L2 DPYSL2 ITGA3 C1R COL4A3 DARS2 CDK16 PTGES3 AXL PDCD6IP GSTO1 KRT77 AOC3 IMPA1 ALDOA EPM2AIP1 FSTL1
SNRPD3 ACTBL2 NME2 RPS21 PGK1 RNPS1 ACO1 COPA UNC13D HEXB SERPINB6 HSP90AA1 PGAM4 ACTN1 NUP85 PTMS PRCP KRT5 ENO3 IGFBP2 MYL6 AGRN RB1 CCN2 VCP
COL5A1 NCOA5 MAPK14 CORO1C TMSB10 KIAA0930 A2M GSN HSPA4L GRIP1 RICTOR LAMB1 HDGF PLOD2 PGLS AIMP1 AOC1 PLD3 TAGLN LTBP1 TUBB4B NONO STC2 LAD1 DCTN2
CTTNBP2NL ATOX1 BLZF1 IDH3B PSAP MAP2K6 LAMP2 KRT1 LGALS3 NME2P1 HK2 CALR NOP14 MIX23 AUH RIGI CYCS IRS4 YWHAQ HSPA5 TSR1 MDH1 HNRNPU CFHR1 LNPEP
TRAPPC6B TXN ERCC6L TALDO1 CLASP1 C4B_2 ADSL IPO9 PLTP ELMO3 EEF1B2 ABCC1 TOR1AIP1 SH3BGRL3 TXLNG AARS1 TAGLN2 IRS2 AURKAIP1 KRT20 FBP1 PSMA4 SPECC1L CSTF2T YEATS4
GPX1 RTRAF MSN CCT3 ITPR1 TNC NUCB1 RACK1 RTN4 KIAA1671 PGAM5 PDLIM7 UQCRB NID1 TYMS LRPPRC SH3BGRL LACTB C7 ARHGEF16 GMPPB RPL13A SMARCA4 NEFL NUFIP2
ACTN4 PSMB1 CD59 RABEP2 ITGAX KRT14 AOX1 ACAP2 PC TSPAN9 PDIA4 PGGT1B VCAN MTHFD2 KLF4 CDH17 RALBP1 PZP NAMPT GPI C4A ESYT2 LGALS1 NEGR1 DLD
THBS1 TKT GDI2 HMGN2 SDAD1 SERPINH1 UTS2 PSMA1 CLASP2 NASP HSPA8 ACBD3 TOP1 HSPE1 MRPL53 QSOX1 TBCA SORBS3 HSP90AB3P HMGA1 PGAM1 EMILIN1 CLEC11A VILL NID2
DOCK8 GFM1 COQ9 TBC1D4 NELFCD HSP90B2P HSP90B1 SORBS2 EIF3A DMGDH VPS39 BTK PDIA3 WDR37 MACF1 HNRNPA2B1 EIF4EBP1 TBC1D7 URB1 PAFAH2 TPD52L2 TUBA1A CSNK1A1 PAIP1 CTSZ
ELAVL1 GALNT2 NUMB PTBP2 SUMO1 STMN1 COL11A1 VWA8 IGFBP5 RPL21 COL4A2 CAND2 GLRX LRP1 PRKCSH FBLN5 WDFY3 OTUB1 PRDX1 RBM3 PLEKHA7 HBA2 TMSB4X PLOD1 MAP4
SNX9 OPTN NPEPPS STIM2 GNL2 BGN PEPD GSTP1 CLPX PRDX6 GSTT1 RAB7A FTSJ3 SART1 MDH2 PSMD8 HNRNPD USF2 FKBP1A SSRP1 HEXA EGF ACO2 CPTP DBI
AAMDC DPP4 HMGB1 PRDX3 EIF4A2 VPS33B COL3A1 SERPIND1 CDC34 ELMOD2 LDHA CD44 HSPG2 CTSD WDR1 LCP1 DNASE2 SPIN1 LMNA COL5A2 BASP1 TSN EIF3B ECM1 RARRES2
PSMA3 PRPF8 VARS1 B2M DIDO1 CTSC DBN1 GAPDH SERPINA7 ITGAV TPP1 TIMP1 TANC1 ZCCHC3 HUWE1 SPARC SYNPO TF YWHAG COTL1 POSTN DARS1 LMAN1 GANAB AK2
IMMT KRT73 CSE1L FBLN1 CPSF1 ACOT9 PTPRK HBA1 FKBP9 KRT2 SPTBN1 PTPN13 PRAM1 SERPINC1 UCHL1 PUM2 IGFBP3 NACA TPM3 GAA RMDN1 BAG3 SEC22B ITGB1 AHNAK
GLO1 MTREX COL12A1 CORO1B RNF40 PARVA MTMR3 PXDN COL18A1 BTD ECD ACTN2 RARRES1 SFN ENO2 AKR1B1 SRI LUM PFDN2 IRF5 PLSCR3 PDIA6 FKBP1C S100A9 MYH10
GOLGB1 ASNS PNKP STMN2 PLEC RPL8 PKM SURF2 PCOLCE AFDN PRKAR1A SMC3 RSF1 UFD1 STIP1 HMGA2 RBMS2 PLOD3 SLC25A15 LGALS3BP PRDX2 RUVBL1 SERPINA1 HSPB1 NPC2
EZR IL18 LARP4 SCAMP3 VCL ARHGEF18 PTK7 CAP1 LAMP1 MYDGF KPNB1 PTGDS SETD3 GDF15 ELOC GPLD1 KRT13 LDHB UBA6 PFN1 CPOX CLIC1 ATP6V1C2 CDA GTF2F2
UPF2 ZNF750 IFI35 SERPINE1 CFHR2 MMP2 SDF4 UTRN MYO1B ATF7IP GOLM1 PTBP1 PDLIM1 GLOD4 TUBA1B MOS CASP12 GDI1 MXRA8 MSH2 LTBP4 ITIH2 NME1-NME2 HNRNPA1L3 VIM
SUCLA2 RBBP4 COL6A1 TGFBI LRP8 FHOD1 HNRNPK RPS6KA3 SAMD4A PPIP5K2 GOLGA1 SOD2 RAB10 BCL2L13 COG1 VPS13D CLU DNMT1 MRPL43 CHD4 KLC2 LRBA PRODH2 FSCN1 HNRNPA1
CMTM6 PPAT XPNPEP3 PIP ETFA DCN RBKS PSME1 PCCA ALYREF TLN1 CSRP2 CNPY2 RPL23 IGFBP7 TUFM APP S100A6 IQGAP1 DYNC1H1 TPM4 TRRAP RASA3 EFEMP2 TXNL1
MLLT1 LAMA5 CTHRC1 XPO1 SLC33A1 UQCRC2 MIF TXNDC5 KPNA1 CALD1 CST3 NRDC FKBP10 DDAH2 SERPINF2 GNAI3 HSD17B4 DENND4A API5 MRPS16 NOC2L GTF3C5 NAA25 KRT19 HSPD1
C4B PRPS2 COL1A2 UBE2R2 EEF1G AFM ACAP1 COL6A3 KRT8 FLNA GRN CANX AGAP3 SNRNP200 CSTB C1S ABCF1 NR2C2AP RBP4 TXNDC17 GP5 EHBP1 HPR ENO1 BMS1
ITGA2B PSMB6 MATR3 SLK GLYR1 TPI1 GALNS MYLK KRT9 LOXL2 CAND1 MFAP4 ALDH7A1 FAH MUC13 RNH1 IARS2 CALU UBR4 LAMC1 GNS VASN MMP1 GOT1 MRC2
KRT6A FBN1 ASCC3 C1RL GC PLAU PTX3 KRT10 THUMPD1 PGD RPS25 NEK1 RAD50 TMEM259 ATP5PB TPT1 FLNC QPRT NPM1 STC1 TGFB1 TPM2 LAMA4 KRT6C RIC8B
EHHADH SF3B1 EEF2 SRP72 MMP14 TSG101 EIF4G2 PFDN6 TCAF1 DST COL6A2 FBXL18 THOC5 PRPF38A MDN1 FLNB NEDD1 ARHGDIA LARP7 SERPING1 NCF2 MORC3 SULT1B1 HP KLC1
TPM1 CDS2 PPIA LTF ALDH1L2 IGFBP6 MAP3K5 MRTO4 FBL ACSL4 ALCAM HSP90AA4P CPQ SH3BP4

Study: PMC6964821
